Lsm1-7-Pat1 complex
Homo sapiens, Gene Ontology annotations

A conserved, heteroheptameric, cytoplasmic protein complex composed of Lsm1, Lsm2, Lsm3, Lsm4, Lsm5, Lsm6, Lsm7, and Pat1, or orthologs thereof, that shows a strong binding preference for oligoadenylated RNAs over polyadenylated RNAs. May bind further associated proteins. Facilitates the deadenylation-dependent decapping of mRNA in the P-body thereby regulating mRNA decay and subsequent degradation by the 5' to 3' pathway.

Identifier: GO:1990726
Parent terms: is a Sm-like protein family complex
Aspect: cellular component
Evidence codes: IBA biological aspect of ancestor

Genes annotated directly: part of, IBA (5):
LSM1, LSM2, LSM3, LSM5, LSM7
